# positive regulation of cell adhesion (GO:0045785)

Organism: Danio rerio
Source: FishEnrichr library GO Biological Process 2018
Set type: genes annotated to a Gene Ontology biological process

Genes (11):
- agr2 (anterior gradient 2)
- ch1073-291c23
- emilin1a (elastin microfibril interfacer 1a)
- emilin1b (elastin microfibril interfacer 1b)
- emilin2a (elastin microfibril interfacer 2a)
- emilin2b (elastin microfibril interfacer 2b)
- emilin3a (elastin microfibril interfacer 3a)
- emilin3b (elastin microfibril interfacer 3b)
- mmrn2a (multimerin 2a)
- mmrn2b (multimerin 2b)
- syk (spleen tyrosine kinase)
